Alveolar epithelial cell Type 1, Lung, Lung Adenocarcinoma
Homo sapiens, CellMarker 2.0

Cell Ontology: CL:0002062
Papers: Single-cell RNA sequencing reveals heterogeneous tumor and immune cell populations in early-stage lung adenocarcinomas harboring EGFR mutations. Oncogene 2020 (PMID 33144684)
Tissue: Lung
Condition: Lung Adenocarcinoma

Marker genes (3):
- PDPN (podoplanin): experiment (PMID 33144684)
- CAV1 (caveolin 1): experiment (PMID 33144684)
- AGER (advanced glycosylation end-product specific receptor): experiment (PMID 33144684)
